microRNA set: regulation of postsynapse organization (GO:0099175)
Species: Mus musculus
Database: miEAA, GO Annotations indirect mature

microRNAs (127):
- mmu-miR-103-3p
- mmu-miR-466i-5p
- mmu-miR-449c-5p
- mmu-miR-667-3p
- mmu-miR-329-3p
- mmu-miR-23a-3p
- mmu-miR-182-5p
- mmu-miR-466a-3p
- mmu-miR-3087-3p
- mmu-miR-323-5p
- mmu-miR-706
- mmu-miR-3082-5p
- mmu-miR-1896
- mmu-miR-146a-5p
- mmu-miR-449b
- mmu-miR-5110
- mmu-miR-3065-5p
- mmu-miR-466d-5p
- mmu-miR-10b-5p
- mmu-miR-449a-5p
- mmu-miR-137-3p
- mmu-miR-1194
- mmu-miR-1199-5p
- mmu-miR-146b-5p
- mmu-miR-155-5p
- mmu-miR-5101
- mmu-miR-700-3p
- mmu-miR-1224-5p
- mmu-miR-542-3p
- mmu-let-7b-5p
- mmu-miR-503-5p
- mmu-miR-297a-5p
- mmu-miR-3089-5p
- mmu-miR-494-3p
- mmu-miR-3470b
- mmu-miR-335-3p
- mmu-miR-330-5p
- mmu-miR-15a-5p
- mmu-miR-1892
- mmu-miR-668-3p
- mmu-miR-30e-5p
- mmu-miR-17-5p
- mmu-miR-377-3p
- mmu-miR-23b-3p
- mmu-miR-136-5p
- mmu-miR-761
- mmu-miR-340-5p
- mmu-miR-669h-3p
- mmu-miR-3074-2-3p
- mmu-miR-5120
- mmu-miR-1906
- mmu-miR-200b-3p
- mmu-miR-1a-3p
- mmu-miR-190a-5p
- mmu-miR-1894-3p
- mmu-miR-665-3p
- mmu-miR-599
- mmu-miR-546
- mmu-miR-133a-3p
- mmu-miR-129-2-3p
- mmu-miR-743b-5p
- mmu-miR-5106
- mmu-miR-669i
- mmu-miR-466l-5p
- mmu-miR-29b-1-5p
- mmu-miR-425-5p
- mmu-miR-9-5p
- mmu-miR-1954
- mmu-miR-26a-5p
- mmu-miR-34a-5p
- mmu-miR-448-3p
- mmu-miR-342-5p
- mmu-miR-466l-3p
- mmu-miR-675-3p
- mmu-miR-22-5p
- mmu-miR-743a-3p
- mmu-miR-199a-3p
- mmu-miR-3471
- mmu-miR-142a-5p
- mmu-miR-5122
- mmu-miR-34b-5p
- mmu-miR-451a
- mmu-miR-181a-5p
- mmu-miR-3102-5p
- mmu-miR-214-3p
- mmu-miR-24-3p
- mmu-miR-19b-3p
- mmu-miR-669k-3p
- mmu-miR-3106-5p
- mmu-miR-3100-3p
- mmu-miR-124-3p
- mmu-miR-466d-3p
- mmu-miR-7b-5p
- mmu-miR-324-3p
- mmu-miR-1970
- mmu-miR-1195
- mmu-miR-149-5p
- mmu-miR-3470a
- mmu-miR-511-3p
- mmu-miR-301b-3p
- mmu-miR-129-1-3p
- mmu-miR-34c-5p
- mmu-miR-200a-3p
- mmu-miR-1958
- mmu-miR-495-3p
- mmu-miR-804
- mmu-miR-10a-5p
- mmu-miR-1192
- mmu-miR-339-5p
- mmu-miR-101a-3p
- mmu-miR-694
- mmu-miR-466f-3p
- mmu-miR-743b-3p
- mmu-miR-491-5p
- mmu-miR-709
- mmu-miR-466i-3p
- mmu-miR-223-3p
- mmu-miR-541-5p
- mmu-miR-3473c
- mmu-miR-150-5p
- mmu-miR-362-3p
- mmu-miR-1188-5p
- mmu-miR-466k
- mmu-miR-758-3p
- mmu-miR-298-5p
- mmu-miR-669j
- mmu-miR-128-3p
